# Synovial Fluid

Organism: Homo sapiens
Source: miEAA, miRWalk Organs mature

microRNAs (1):
- hsa-miR-146a-5p
